Organism: Xenopus tropicalis
Source: Alliance of Genome Resources disease annotations
Further genes annotated only to more specific terms: 465
Evidence codes: IEA electronic annotation

Associated genes (85):
- tert (telomerase reverse transcriptase): implicated via orthology, IEA based on TERT (Hsa) | marker via orthology, IEA based on TERT (Hsa)
- kdrl (kinase insert domain receptor like): marker via orthology, IEA based on FLT1 (Hsa)
- anxa1.3 (annexin A1 gene 3): marker via orthology, IEA based on ANXA1 (Hsa)
- src (SRC proto-oncogene, non-receptor tyrosine kinase): implicated via orthology, IEA based on SRC (Hsa)
- ptgs2 (prostaglandin-endoperoxide synthase 2): marker via orthology, IEA based on PTGS2 (Hsa)
- ptges (prostaglandin E synthase): marker via orthology, IEA based on PTGES (Hsa)
- erbb4 (erb-b2 receptor tyrosine kinase 4): implicated via orthology, IEA based on ERBB4 (Hsa) | marker via orthology, IEA based on ERBB4 (Hsa)
- brca2 (BRCA2, DNA repair associated): implicated via orthology, IEA based on BRCA2 (Hsa)
- kras (KRAS proto-oncogene, GTPase): implicated via orthology, IEA based on KRAS (Hsa)
- socs2 (suppressor of cytokine signaling 2): marker via orthology, IEA based on SOCS2 (Hsa)
- ccnd2 (cyclin D2): implicated via orthology, IEA based on CCND2 (Hsa)
- faslg (Fas ligand): implicated via orthology, IEA based on FASLG (Hsa) | marker via orthology, IEA based on FASLG (Hsa)
- top2a (DNA topoisomerase II alpha): implicated via orthology, IEA based on TOP2A (Hsa)
- timp2 (TIMP metallopeptidase inhibitor 2): marker via orthology, IEA based on TIMP2 (Hsa)
- ar (androgen receptor): marker via orthology, IEA based on AR (Hsa)
- clu (clusterin): marker via orthology, IEA based on CLU (Hsa) | implicated via orthology, IEA based on CLU (Hsa)
- kiss1 (kisspeptin): marker via orthology, IEA based on KISS1 (Hsa)
- sult1a1 (sulfotransferase family 1A member 1): implicated via orthology, IEA based on SULT1A1 (Hsa)
- gstm1 (glutathione S-transferase mu 1): implicated via orthology, IEA based on GSTM1 (Hsa)
- cdh3 (cadherin 3): implicated via orthology, IEA based on CDH1 (Hsa)
- cdkn2b (cyclin-dependent kinase inhibitor 2B): marker via orthology, IEA based on CDKN2A (Hsa) | implicated via orthology, IEA based on CDKN2A (Hsa)
- tnfrsf10b (tumor necrosis factor receptor superfamily member 10b): marker via orthology, IEA based on TNFRSF10A (Hsa)
- sod1 (superoxide dismutase 1): marker via orthology, IEA based on Sod1 (Rno)
- myc (MYC proto-oncogene, bHLH transcription factor): implicated via orthology, IEA based on Myc (Rno)
- ctnnb1 (catenin beta 1): marker via orthology, IEA based on CTNNB1 (Hsa)
- kit (KIT proto-oncogene receptor tyrosine kinase): marker via orthology, IEA based on KIT (Hsa)
- mmp2 (matrix metallopeptidase 2): marker via orthology, IEA based on MMP2 (Hsa)
- birc5 (baculoviral IAP repeat containing 5): marker via orthology, IEA based on BIRC5 (Hsa)
- tp53 (tumor protein p53): implicated via orthology, IEA based on TP53 (Hsa)
- bcl2l1 (BCL2 like 1): implicated via orthology, IEA based on BCL2L1 (Hsa)
- xrcc1 (X-ray repair complementing defective repair in Chinese hamster cells 1): implicated via orthology, IEA based on XRCC1 (Hsa)
- LOC100496615 (sialic acid-binding lectin): implicated via orthology, IEA based on ANG (Hsa) | marker via orthology, IEA based on ANG (Hsa)
- esr1 (estrogen receptor 1): implicated via orthology, IEA based on ESR1 (Hsa)
- vegfb (vascular endothelial growth factor B): implicated via orthology, IEA based on VEGFA (Hsa)
- esr2 (estrogen receptor 2): marker via orthology, IEA based on ESR2 (Hsa)
- chd4 (chromodomain helicase DNA binding protein 4): marker via orthology, IEA based on CHD4 (Hsa)
- areg (Amphiregulin): marker via orthology, IEA based on Areg (Rno)
- rela (RELA proto-oncogene, NF-kB subunit): implicated via orthology, IEA based on RELA (Hsa)
- mmp9.2 (matrix metallopeptidase 9 gene 2): implicated via orthology, IEA based on MMP9 (Hsa) | marker via orthology, IEA based on MMP9 (Hsa)
- ercc2 (excision repair cross-complementation group 2): implicated via orthology, IEA based on ERCC2 (Hsa)
- kdm5b (lysine demethylase 5B): marker via orthology, IEA based on KDM5B (Hsa)
- LOC100497569 (galactoside 2-alpha-L-fucosyltransferase 2): marker via orthology, IEA based on Fut2 (Rno)
- kat6a (K(lysine) acetyltransferase 6A): marker via orthology, IEA based on KAT6A (Hsa)
- st14 (suppression of tumorigenicity 14): marker via orthology, IEA based on ST14 (Hsa)
- tff3 (trefoil factor 3, gene 1): marker via orthology, IEA based on TFF1 (Hsa)
- cd44 (CD44 molecule (IN blood group)): marker via orthology, IEA based on CD44 (Hsa)
- rad50 (RAD50 homolog, double strand break repair protein): implicated via orthology, IEA based on RAD50 (Hsa)
- fhit (fragile histidine triad): marker via orthology, IEA based on FHIT (Hsa) | implicated via orthology, IEA based on FHIT (Hsa)
- pcna (proliferating cell nuclear antigen): marker via orthology, IEA based on PCNA (Hsa)
- LOC100487812 (galactoside 2-alpha-L-fucosyltransferase 2): marker via orthology, IEA based on Fut2 (Rno)
- sod2 (superoxide dismutase 2): implicated via orthology, IEA based on SOD2 (Hsa)
- anxa1 (annexin A1 gene 1): marker via orthology, IEA based on ANXA1 (Hsa)
- fut2 (fucosyltransferase 2 (H blood group)): marker via orthology, IEA based on Fut2 (Rno)
- pak2 (p21 protein (Cdc42/Rac)-activated kinase 2): implicated via orthology, IEA based on PAK2 (Hsa)
- mad1l1 (mitotic arrest deficient 1 like 1): implicated via orthology, IEA based on MAD1L1 (Hsa)
- cdh1 (cadherin 1, type 1): implicated via orthology, IEA based on CDH1 (Hsa)
- hif1a (hypoxia inducible factor 1 subunit alpha): marker via orthology, IEA based on HIF1A (Hsa)
- ctnna1 (catenin alpha 1): marker via orthology, IEA based on CTNNA1 (Hsa)
- foxc1 (forkhead box C1): implicated via orthology, IEA based on FOXC1 (Hsa)
- crkl (v-crk avian sarcoma virus CT10 oncogene homolog-like): marker via orthology, IEA based on CRKL (Hsa)
- tymp (thymidine phosphorylase): marker via orthology, IEA based on TYMP (Hsa)
- vegfa (vascular endothelial growth factor A): implicated via orthology, IEA based on VEGFA (Hsa)
- XB5802829 (amphinase-4-like): marker via orthology, IEA based on ANG (Hsa) | implicated via orthology, IEA based on ANG (Hsa)
- stat5b (signal transducer and activator of transcription 5B): marker via orthology, IEA based on STAT5A (Hsa)
- socs1 (suppressor of cytokine signaling 1): implicated via orthology, IEA based on SOCS1 (Hsa)
- bcl2 (B-cell CLL/lymphoma 2): implicated via orthology, IEA based on BCL2 (Hsa) | marker via orthology, IEA based on BCL2 (Hsa)
- rb1 (retinoblastoma 1): marker via orthology, IEA based on RB1 (Hsa) | implicated via orthology, IEA based on RB1 (Hsa)
- erbb3 (erb-b2 receptor tyrosine kinase 3): marker via orthology, IEA based on ERBB3 (Hsa) | implicated via orthology, IEA based on ERBB3 (Hsa)
- prkca (protein kinase C, alpha): marker via orthology, IEA based on PRKCA (Hsa)
- jup (junction plakoglobin): marker via orthology, IEA based on JUP (Hsa)
- mcph1 (microcephalin 1): marker via orthology, IEA based on MCPH1 (Hsa)
- shmt1 (serine hydroxymethyltransferase 1 (soluble)): implicated via orthology, IEA based on SHMT1 (Hsa)
- ccnd1 (cyclin D1): implicated via orthology, IEA based on CCND1 (Hsa) | marker via orthology, IEA based on CCND1 (Hsa)
- fosl1 (FOS-like antigen 1): marker via orthology, IEA based on FOSL1 (Hsa)
- erbb2 (erb-b2 receptor tyrosine kinase 2): marker via orthology, IEA based on ERBB2 (Hsa) | implicated via orthology, IEA based on ERBB2 (Hsa)
- timp4 (TIMP metallopeptidase inhibitor 4): implicated via orthology, IEA based on TIMP4 (Hsa)
- akt1 (AKT serine/threonine kinase 1): marker via orthology, IEA based on AKT1 (Hsa) | implicated via orthology, IEA based on AKT1 (Hsa)
- map2k4 (mitogen-activated protein kinase kinase 4): implicated via orthology, IEA based on MAP2K4 (Hsa)
- casp6 (caspase 6): marker via orthology, IEA based on CASP6 (Hsa)
- mmp13l (matrix metallopeptidase 13 (collagenase 3) like): marker via orthology, IEA based on MMP13 (Hsa)
- kdm4c (lysine (K)-specific demethylase 4C): marker via orthology, IEA based on KDM4C (Hsa) | implicated via orthology, IEA based on KDM4C (Hsa)
- igf2 (insulin like growth factor 2): marker via orthology, IEA based on Igf2 (Rno)
- ptk2 (protein tyrosine kinase 2): marker via orthology, IEA based on PTK2 (Hsa)
- cdkn1a (cyclin-dependent kinase inhibitor 1A): marker via orthology, IEA based on CDKN1A (Hsa) | implicated via orthology, IEA based on CDKN1A (Hsa)
- il6 (interleukin 6): implicated via orthology, IEA based on IL6 (Hsa)

Disease: breast disease
A disease of anatomical entity that is located in the breast.
Identifier: DOID:3463
Synonyms: breast diseases; endocrine breast disease; endocrine breast diseases
Parent terms: is a skin disease
Child terms with annotated genes: ulnar-mammary syndrome (1); mastitis (3); gynecomastia (8); Amastia (1); Breast Neoplasms (532)
